Organism: Homo sapiens
Source: miEAA, miRTarBase mature

microRNAs (1):
hsa-miR-192-5p

microRNA set: HCN3
